ZBTB2 (zinc finger and BTB domain containing 2)
Homo sapiens, ChEA3 tissue library, heart

Content: genes co-expressed with the factor in samples of this tissue

Co-expressed genes (300):
NIPA2, WDR53, ACTL6A, TSR1, LTV1, ENOPH1, DDX20, SLC71A1, RNF4, SDAD1, NSUN2, DCAF13, TDG, ETF1, CLP1, NKRF, PPP3R1, POLR3C, ZW10, TAF9, PIGW, DDX47, BFAR, GSKIP, TWNK,
CCT8, DESI2, SF3A3, E2F3, NIP7, WDCP, ASNSD1, CDC23, KATNA1, OXSR1, TRIAP1, DDX42, GMPR2, PSMG2, EIF2S1, PLAA, ZUP1, GART, VIPAS39, QSOX2, MTMR2, POLE3, DDX31, SLBP, NOP2,
ZKSCAN4, PPP4R3A, M6PR, ZNF317, ZNF473, TMEM216, GOLPH3, HACL1, GLA, UBP1, ZDHHC6, PIP5K1A, ZSCAN21, ZBTB49, GTF2B, POLG2, RRP1B, ZNF416, RP4-756H11.5, PNO1, NARS1, CCT2, USP14, MED30, FASTKD3,
MEX3C, ADPRM, SNX12, TTC27, RTCB, MGME1, GTF2H3, MRM2, WTAP, NOLC1, ABRAXAS2, PCGF6, CUL2, INTS13, POLR3F, GTPBP4, DDX50, PGBD1, TMBIM6, NRBF2, WDR75, RIMOC1, RAB5A, ORMDL1, RNF34,
UTP18, SF3B6, BUD13, SNX5, PISD, BOD1, DCUN1D5, MIS12, UBTD2, DCPH1, ZNF155, BYSL, ABHD17B, ZNF354A, RARS2, AZI2, MAK16, ZDHHC13, UNC50, WDR5, HAT1, ZSWIM3, PRRC1, PLRG1, KMT5A,
MED20, GOLGA7, SPIN3, YWHAH, C8orf76, CCT5, FAIM, MAP3K7, N4BP1, DSCC1, TRIM37, RUVBL1, ZNF202, YTHDF1, UTP14A, SEC24A, RMND1, YME1L1, GDI2, SEPTIN10, ZNF146, USP36, BLMH, AIRIM, TSEN15,
ATG3, NOL8, PPRC1, SPRED2, RCOR1, NCBP2, DDX27, C10orf88, MED26, YAE1, CWC25, GAR1, ZNF16, KANSL2, STRAP, ERCC3, WDR45B, KYAT3, NOC3L, PDCD2, ATMIN, USP7, BRIX1, COA7, AP1AR,
TIGD2, LSM12, PPP4R1, ARPC3, PPP1R8, IFT25, CWC22, GOLPH3L, RBM22, DPAGT1, STT3A, UTP25, LRRC42, YARS2, TMEM184C, PHAX, CNN3, TAF5, ANAPC7, MTNAP1, ZFP69B, NUDCD1, EIF4H, GGCT, HMGN4,
GORAB, DDX55, STARD3NL, ZNF35, BRD8, RPL26L1, SACM1L, CRY1, TBK1, MED1, ATP6V1B2, ZNHIT6, METTL18, TTC9C, SIRT1, CHD1L, EIF5, CEBPG, CCDC137, PSMD5, STAU1, TRMT6, ISG20L2, OSBP, SLC18B1,
SMARCD1, TSN, ZC3H7A, ZC3H15, CDK5R1, AKAP10, RMI1, CLINT1, EDC3, INTS14, RYK, NUP85, AATF, PTRH2, URI1, MED14, SLC71A2, APP, FIG4, PSTK, KCTD6, ETV3, CHAMP1, PRORP, ALG8,
LARS1, AP2B1, PDSS1, PRDM10, XPO7, RIOK1, ELAC1, USP32, XRN2, AIDA, GANAB, PSMD10, TOR1A, WDR43, VPS33B, PCNA, EXOSC9, ZNF263, TLK1, SLC37A3, DYNLL1, FBXL12, LRRC8D, MARS1, IDH1,
WDR48, POLR1D, RPA2, GNPDA1, HEATR6, ATIC, POLR1C, SLC30A1, DNAAF2, XPO6, SRP54, PLPP6, POLR2D, CNOT9, PSMD1, PRPF38B, CENPS, SSBP1, PHF13, DHX8, DUSP11, MKS1, JADE3, ABHD17C, EIF4G2
